Bernard-Soulier syndrome
Homo sapiens, Rat Genome Database disease ontology annotations

A blood coagulation disease characterized by autosomal recessive inheritance of mucosal bleeding, purpuric skin bleeding, epistaxis, and menorrhagia with prolonged bleeding times, enlarged platelets and absence of platelet aggregation in response to von Willebrand factor that has material basis in mutation in the GP1BA gene, the GP1BB gene, or the GP9 gene which are subunits of the platelet membrane von Willebrand factor receptor complex, glycoprotein Ib. The forms of BSS caused by homozygous or compound heterozygous mutation in these genes are here referred to as types A1, B, and C, respectively.

Identifier: DOID:2217
Synonyms: BDPLT1; Bernard-Soulier thrombopathy; BSS; deficiency of platelet glycoprotein 1b; deficiency of platelet glycoprotein Ib; Giant Platelet Syndrome
Parent terms: is a autosomal recessive disease; is a blood platelet disease; is a syndrome; is a Inherited Blood Coagulation Disease
Child terms with annotated genes: Bernard-Soulier syndrome type A2 (1); Bernard-Soulier Syndrome Type A1 (1); Bernard-Soulier Syndrome, Type C (1); Bernard-Soulier Syndrome, Autosomal Dominant (1)
Evidence codes: EXP inferred from experiment; IAGP association of genotype and phenotype; IDA direct assay; IMP mutant phenotype; ISO sequence orthology; ISS sequence or structural similarity

Genes annotated directly (4):
- GP9 (glycoprotein IX platelet): EXP from CTD; IAGP from ClinVar; IAGP from OMIM; 6 more | severity, IAGP PMID:28131619
- VWF (von Willebrand factor): IDA PMID:14717981
- GP1BB (glycoprotein Ib platelet subunit beta): EXP from CTD; IAGP from OMIM; IAGP PMID:12945881; 6 more | severity, IAGP PMID:28131619
- GP1BA (glycoprotein Ib platelet subunit alpha): EXP from CTD; IAGP from ClinVar; IAGP from OMIM; 15 more | treatment, IMP PMID:22044935
